# RIFAMPIN

Organism: Homo sapiens
Source: Probes & Drugs

Targets (5):
- UCHL1 (ubiquitin C-terminal hydrolase L1): biochemical pActivity 4.71
- UCHL3 (ubiquitin C-terminal hydrolase L3): biochemical pActivity 4.61
- UCHL5 (ubiquitin C-terminal hydrolase L5): biochemical pActivity 4.2
- USP15 (ubiquitin specific peptidase 15): biochemical pActivity 4.34
- USP2 (ubiquitin specific peptidase 2): biochemical pActivity 4.67
